# Eosinophil:Bronchoalveolar System

Organism: Homo sapiens
Source: Enrichr library CellMarker Augmented 2021
Set type: marker genes of a cell type
Resource: http://biocc.hrbmu.edu.cn/CellMarker/

Genes (94):
GCGR, INHBC, APOA1, APOH, SERPINF2, UROC1, HAO2, HPX, PROZ, CREB3L3, ANGPTL8, AMBP, FGG, ORM2, FTCD, TM4SF5, MBL2, IGFBP1, FGA, SMUG1P1, C8A, FGL1, SMLR1, ABCG8, FGF21,
ITIH3, F2, UGT2B10, SLC17A1, ITIH2, SLC28A1, F11, THPO, AZGP1P2, PROC, CFHR5, SLC22A7, NR0B2, NPC1L1, MST1P2, CRP, TTR, HPD, F13B, FGFR4, SERPINC1, FETUB, FGB, F10, SERPINA6,
AFM, TMEM82, DUSP9, SERPINA11, F7, APOB, PAH, ALB, MAT1A, SP5, APOC3, CPN1, F9, CRYAA, NR1H4, SAA4, AHSG, SLC2A2, NOTUM, SLC17A2, SLC25A47, CPB2, HPN, APOC2, EPO,
UGT2B4, AFP, APOA5, PLA2G12B, UGT2B27P, HGFAC, APCS, APOA2, SHBG, TMPRSS6, VTN, UNC93A, PRODH2, SERPINA7, PKLR, C8B, SERPINA5, SERPINA4, CFHR2
